Organism: Caenorhabditis elegans
Source: WormBase anatomy annotations

Genes expressed here (14):
- unc-55 (Nuclear hormone receptor unc-55): WBPaper00041941
- unc-25 (Glutamate decarboxylase;Glutamate decarboxylase 1): WBPaper00003350; WBPaper00003619; WBPaper00050266; 1 more | enriched, WBPaper00061651
- lin-39 (Homeobox protein lin-39): WBPaper00062521
- flp-3 (TPLGTMRF-amide): WBPaper00060815
- unc-46 (Lysosome-associated membrane glycoprotein 5): WBPaper00050266; WBPaper00060815 | enriched, WBPaper00061651
- ina-1 (Integrin alpha ina-1): WBPaper00057276
- kin-20 (Casein kinase I isoform delta): WBPaper00059048
- unc-47 (Vesicular GABA transporter): WBPaper00002911; WBPaper00003619; WBPaper00050266 | enriched, WBPaper00061651
- dop-3 (Dopamine receptor 3): WBPaper00060815
- ced-10 (Ras-related protein ced-10): WBPaper00005004
- lin-41 (Protein lin-41): WBPaper00061922
- unc-30 (Homeobox domain-containing protein;Homeobox protein unc-30): WBPaper00060123 | enriched, WBPaper00061651
- mab-5 (Homeobox protein mab-5): WBPaper00060123; WBPaper00062521
- npr-1 (Neuropeptide receptor npr-1): WBPaper00005157

Genes expressed here: WBPaper00060123 (21):
ceh-100 ceh-38 ceh-41 ceh-89 ceh-18 ceh-58 ceh-20 ceh-82 ceh-39 dve-1 ceh-44 ceh-48 ceh-30 zag-1 ceh-74 ceh-21 unc-62 alr-1 ceh-13 ceh-88 nsy-7

Genes expressed here: enriched, WBPaper00061651 (70):
hsp-70, T20B3.14, Y67D8C.9, chdp-1, spi-4, C46C2.2, M04F3.4, F21D12.3, ttr-39, pfn-1, ctc-3, W07E11.1, unc-76, snb-1, nac-3, unc-115, T05H10.1, ears-1, madd-4, cebp-1, lntl-1, H14E04.3, Y54E2A.10, ZK121.2, D1079.1,
kcc-2, Y43F8B.2, R05D7.3, Y64G10A.7, pck-1, nlp-78, oig-1, unc-18, F58F9.1, ZK54.3, nssp-19, mua-3, nssp-12, glna-3, nlp-15, ubq-1, F46A8.13, twk-46, rskn-1, T13A10.2, rilp-1, zip-2, F54E12.2, ctc-2, flp-15,
tsp-7, nssp-7, E04F6.10, tpan-1, F14B8.5, smvt-1, mab-9, ida-1, ZK380.6, C06E7.2, aat-3, eat-6, F28E10.1, cah-2, cle-1, ilys-4, tent-5, Y53F4B.45, unc-70, twk-43

Structure: VD2
Ventral cord motor neuron, innervates ventral body muscles, probably reciprocal inhibitor
Identifier: WBbt:0004607
Parent terms: is a VD neuron; is a retrovesicular ganglion neuron
